# PMC8905814-13020 2022 588 MOESM3 ESM.xlsx-Sheet1-ABL1 ABL1

Organism: Homo sapiens
Source: Enrichr library Rummagene kinases
Set type: gene sets mined from supplementary tables of open-access papers
Resource: https://rummagene.com/

Genes (114):
CDKN1A, U2AF2, APP, FBXO6, HSPA1B, HSP90AA4P, RB1, CCDC8, AR, FUS, HSP90AB3P, KAT5, MDM2, SQSTM1, CRK, YWHAQ, RELA, HDAC1, CTNNB1, RACK1, EGFR, GSK3B, ARRB2, NR3C1, EP300,
MAPK1, SMAD4, SHC1, YWHAE, YWHAB, EEF1A1, GRB2, PRKN, ESR1, BTRC, CREBBP, PRKDC, HSP90AA1, PRKCA, CUL7, CSNK2B, EED, CBL, MYH9, FN1, GAPDH, YBX1, VHL, PML, YWHAZ,
HSPA1A, HNRNPA1, SRC, CUL1, XRCC6, HNRNPA1L3, PPARG, HSPB1, STAT3, CAV1, BRCA1, UBC, STUB1, TRAF6, SNW1, MCM2, SMURF1, VCAM1, HSPA4, TUBB, RNF2, EEF1A1P5, PPP1CA, SMAD3, EWSR1,
TUBA1A, YWHAG, RPA2, HNRNPU, HSP90AB1, JUN, SMAD2, CAND1, NTRK1, PIK3R1, HSPD1, CUL3, HNRNPA1L2, CLTC, CDK2, ITGA4, HDAC2, TP53, SP1, CDC5L, COPS5, NPM1, FBXW11, ACTB, AKT1,
RPS27A, CDK1, PARP1, HDAC6, CUL5, HSPA5, XPO1, UBE2I, FLNA, HSPA8, NFKB1, VCP, LMNA, PRKACA

Study: PMC8905814
